Gene set: increased defecation amount
Species: Mus musculus (genes given as human orthologs)
Database: Harmonizome dataset MPO Gene-Phenotype Associations
Description: increase in the amount of discharge of feces from the body (Mammalian Phenotype Ontology, MP_0003867)
Link: http://www.informatics.jax.org/searches/Phat.cgi?id=MP:0003867
Set type: phenotype
Association: gene-phenotype associations from phenotyping studies of knockout mice
Measurement: association by various assays depending on phenotype

Genes (10):
- CERK (ceramide kinase)
- CKMT1A (creatine kinase, mitochondrial 1A)
- DRD2 (dopamine receptor D2)
- DYNC1LI1 (dynein cytoplasmic 1 light intermediate chain 1)
- EN2 (engrailed homeobox 2)
- LEP (leptin)
- NPY (neuropeptide Y)
- NPY6RP (neuropeptide Y receptor Y6, pseudogene)
- PDYN (prodynorphin)
- SLC18A2 (solute carrier family 18 member A2)
